GeneRIF Biological Term Annotations
Organism: Homo sapiens
Source: Harmonizome
Statements describing functions of genes distilled from biomedical publications

## apoptosisinducible
Genes: DPYSL4, TP53

## proteinnegative
Genes: BCOR, MIF, NEWENTRY, PHF1

## responsedependent
Genes: ATF4, EPO

## factor1alphavascular
Genes: HIF1A, PTGS2, VEGFA

## ivs11ga
Genes: COLQ, GHRHR, GJB2

## membraneactive
Genes: BAX, IAPP

## ivs7
Genes: BRCA2, F7, FGB, HGD, RHD

## terminaltruncated
Genes: APP, MEP1B

## tumorinhibiting
Genes: HRG, IL3RA, PGF, TNFSF10

## tumorinvasive
Genes: VSIR, CDKN1B, MMP14, TNF

## hyperlipidemias
Abnormally high level of lipids in blood.. Conditions with excess LIPIDS in the blood. (Experimental Factor Ontology, EFO_0003774)
Genes: APOE, LPL, NPC1L1, NR3C1

## ibirritable
Genes: IL6, TNF

## leukemialymphomarelated
Genes: SRSF1, ZBTB7A

## arborization
Genes: APP, KCNJ4, LRFN2, PRKD1, TSC1, TSC2

## earlyresponse
Genes: AREG, BCL2A1

## ofc
Genes: CDH1, DRD3, MTHFR, YWHAE

## official
Genes: ABCB1, DUSP18, FERMT3, NRF1

## sheetscess
Genes: EGF, TGFB1, TGFB2, VEGFA

## factorbax
Genes: MAPK14, MAPK8

## aortal
Genes: CDKN1A, TP53

## ratedetermining
Genes: BCHE, GCDH, PDPK1, TP53

## ibandronate
Genes: COL1A1, FGF2, TNFSF11

## pmlnb
A class of nuclear body; they react against SP100 auto-antibodies (PML, promyelocytic leukemia); cells typically contain 10-30 PML bodies per nucleus; alterations in the localization of PML bodies occurs after viral infection. (Gene Ontology, GO_0016605)
Genes: ATRX, CREBBP, HES6, PML, TP53, ZCCHC12

## ibop
Genes: CCL2, TBXA2R

## domain9cisretinoic
Genes: NCOA2, RXRA

## factord
Genes: VEGFD, NRP2, PDGFD, SP1, STC1, VEGFA

## membranereview
Genes: CNR1, CNR2, KCNH2

## pubertyassociated
Genes: LIN28B, PTTG1, TTF1

## cancerstageassociated
Genes: CBX3, CBX5

## ivartemis
Genes: DCLRE1C, LIG4

